Set: Xerocytosis
Species: Homo sapiens
Database: Enrichr library DisGeNET
Set type: genes associated with a disease
Resource: https://www.disgenet.org

Genes (9):
ADD1, ADD2, ALB, ANK1, DHS, KCNN4, PIEZO1, SLC4A1, STOM
